# vacuolar transporter chaperone complex

Organism: Dictyostelium discoideum
Source: Gene Ontology annotations
Aspect: cellular component
Evidence codes: IBA biological aspect of ancestor

A protein complex that contains four related proteins that have been implicated in several membrane-related processes, such as sorting of H+-translocating ATPases, endocytosis, ER-Golgi trafficking, vacuole fusion, vacuolar polyphosphate homeostasis and the microautophagic scission of vesicles into the vacuolar lumen. The complex is enriched at the vacuolar membrane, but also found in other cellular compartments, including the ER and the cell periphery. In Saccharomyces, the subunits are Vtc1p, Vtc2p, Vtc3p and Vtc4p.

Genes annotated directly (2):
- DDB_G0277625 (hypothetical protein): part of, IBA
- DDB_G0287759 (hypothetical protein): part of, IBA

Identifier: GO:0033254
Synonyms: VTC complex
Parent terms: is a membrane protein complex; is a intracellular protein-containing complex
